microRNA set: regulation of ventricular cardiac muscle cell membrane repolarization (GO:0060307)
Species: Rattus norvegicus
Database: miEAA, GO Annotations indirect mature

microRNAs (1):
rno-miR-1-3p
